Carcinus aestuarii: curated Gene Ontology annotations
Source: UniProt-GOA
Evidence codes: IDA direct assay

A2-type glycerophospholipase activity (molecular function, GO:0004623)
- P86517 (Phospholipase A2): enables, IDA PMID:19695876

calcium ion binding (molecular function, GO:0005509)
- P86517: enables, IDA PMID:19695876
